Organism: Homo sapiens
Source: Enrichr library Rummagene signatures
Set type: gene sets mined from supplementary tables of open-access papers
Resource: https://rummagene.com/

Labelled down (39):
ABCC9, ARHGAP24, ART4, ATAD2, AURKA, CENPU, CEP55, DLGAP5, EGR1, ERRFI1, GIMAP8, GSTM4, GTSE1, H1-5, H2AC4, H2AC7, H2AC8, H2BC18, HMMR, MCM2, MED8, MGP, MKI67, MT1X, MT2A,
MYBL2, NDC80, NEFH, NUSAP1, PLK1, PLXNA4, PTGER4, RPS6KA5, SAPCD2, SPAG5, SPOCD1, TACC3, TSPAN12, UHRF1

Gene set: PMC6861289-41598 2019 53490 MOESM11 ESM.xlsx-Up90 Vs6H Ins AND DOWN-41 Common Elements In Down Ins90 And Down Ins6H
Study: PMC6861289
